Organism: Bos taurus
Source: Gene Ontology annotations
Aspect: molecular function
Evidence codes: IEA electronic annotation

Genes annotated directly (1):
- NAAA (N-acylethanolamine acid amidase): enables, IEA

GO term: N-(long-chain-acyl)ethanolamine deacylase activity
Catalysis of the reaction: H2O + N-(long-chain-acyl)ethanolamine = ethanolamine + a fatty acid.
Identifier: GO:0047412
Synonyms: acylethanolamine amidase activity; N-(long-chain-acyl)ethanolamine amidohydrolase activity; N-acylethanolamine amidohydrolase activity
Parent terms: is a hydrolase activity, acting on carbon-nitrogen (but not peptide) bonds, in linear amides
